Disease: ectodermal dysplasia 7
Species: Danio rerio
Database: Alliance of Genome Resources disease annotations
Description: A pure hair and nail ectodermal dysplasia that has material basis in homozygous or compound heterozygous mutation in the KRT74 gene on chromosome 12q13.13.
Identifier: DOID:0111660
Synonyms: ECTD7; ectodermal dysplasia 7, hair/nail type
Parent terms: is a autosomal recessive disease; is a pure hair and nail ectodermal dysplasia
Evidence codes: IEA electronic annotation

Associated genes (3):
- krt5 (keratin 5): implicated via orthology, IEA based on KRT74 (Hsa)
- krt8 (keratin 8): implicated via orthology, IEA based on KRT74 (Hsa)
- zgc:158846 (zgc:158846): implicated via orthology, IEA based on KRT74 (Hsa)
